Gene set: Menopause
Species: Homo sapiens
Database: Enrichr library PhenGenI Association 2021
Set type: genes mapped to variants associated with a trait
Resource: https://www.ncbi.nlm.nih.gov/gap/phegeni

Genes (86):
- ABCB1 (ATP binding cassette subfamily B member 1)
- ADGRA2 (adhesion G protein-coupled receptor A2)
- AGBL1 (AGBL carboxypeptidase 1)
- ASH2L (ASH2 like, histone lysine methyltransferase complex subunit)
- BANP (BTG3 associated nuclear protein)
- BRSK1 (BR serine/threonine kinase 1)
- CICP21 (capicua transcriptional repressor pseudogene 21)
- COX6CP1 (cytochrome c oxidase subunit 6C pseudogene 1)
- DPH6-DT (DPH6 divergent transcript)
- DPPA2P3 (developmental pluripotency associated 2 pseudogene 3)
- DYNC1H1 (dynein cytoplasmic 1 heavy chain 1)
- DYNLL1P7 (dynein light chain LC8-type 1 pseudogene 7)
- EXO1 (exonuclease 1)
- FNDC4 (fibronectin type III domain containing 4)
- GALNT13 (polypeptide N-acetylgalactosaminyltransferase 13)
- GNG4 (G protein subunit gamma 4)
- GPR26 (G protein-coupled receptor 26)
- HELQ (helicase, POLQ like)
- HFM1 (helicase for meiosis 1)
- HSD17B6 (hydroxysteroid 17-beta dehydrogenase 6)
- HSPA8P16 (heat shock protein family A (Hsp70) member 8 pseudogene 16)
- INS-IGF2 (INS-IGF2 readthrough)
- KLF12 (KLF transcription factor 12)
- KPNA3 (karyopherin subunit alpha 3)
- LINC00244 (long independently transcribed non-coding RNA 244)
- LINC00701 (long independently transcribed non-coding RNA 701)
- LINC01153 (long independently transcribed non-coding RNA 1153)
- LINC01163 (long independently transcribed non-coding RNA 1163)
- LOC100420587 (SHC binding and spindle associated 1 pseudogene)
- LOC101927210
- LOC101929231
- LOC101929380 (uncharacterized LOC101929380)
- LOC102723403 (uncharacterized LOC102723403)
- LRRN4 (leucine rich repeat neuronal 4)
- LRRTM1 (leucine rich repeat transmembrane neuronal 1)
- MAGEA13P (MAGE family member A13, pseudogene)
- MAP4K3 (mitogen-activated protein kinase kinase kinase kinase 3)
- MARK2P12 (MARK2 pseudogene 12)
- MCM8 (minichromosome maintenance 8 homologous recombination repair factor)
- MGMT (O-6-methylguanine-DNA methyltransferase)
- MIDEAS (mitotic deacetylase associated SANT domain protein)
- MIR4439 (microRNA 4439)
- MIR6072 (microRNA 6072)
- MIR675 (microRNA 675)
- MTND4P25 (MT-ND4 pseudogene 25)
- NLRP11 (NLR family pyrin domain containing 11)
- NPAP1P6 (nuclear pore associated protein 1 pseudogene 6)
- NRCAM (neuronal cell adhesion molecule)
- NYAP2 (neuronal tyrosine-phosphorylated phosphoinositide-3-kinase adaptor 2)
- OPA1-AS1 (OPA1 antisense RNA 1)
- OPCML (opioid binding protein/cell adhesion molecule like)
- PABPC5-AS1 (PABPC5 antisense RNA 1)
- PIK3CG (phosphatidylinositol-4,5-bisphosphate 3-kinase catalytic subunit gamma)
- POLG (DNA polymerase gamma, catalytic subunit)
- PPP1R12B (protein phosphatase 1 regulatory subunit 12B)
- PRIM1 (DNA primase subunit 1)
- PRRC2A (proline rich coiled-coil 2A)
- RHBDL2 (rhomboid like 2)
- RNA5SP236 (RNA, 5S ribosomal pseudogene 236)
- RNF44 (ring finger protein 44)
- RNY5P3 (RNY5 pseudogene 3)
- RPL19P16 (ribosomal protein L19 pseudogene 16)
- RPL26P23 (ribosomal protein L26 pseudogene 23)
- RPL28P1 (ribosomal protein L28 pseudogene 1)
- RPL5P6 (ribosomal protein L5 pseudogene 6)
- RPS26P39 (ribosomal protein S26 pseudogene 39)
- RSL24D1P4 (ribosomal L24 domain containing 1 pseudogene 4)
- SARDH (sarcosine dehydrogenase)
- SGIP1 (SH3GL interacting endocytic adaptor 1)
- SLC35F3 (solute carrier family 35 member F3)
- SLC44A4 (solute carrier family 44 member 4)
- SOX1 (SRY-box transcription factor 1)
- SPATA19 (spermatogenesis associated 19)
- SUMF1 (sulfatase modifying factor 1)
- SYCP2L (synaptonemal complex protein 2 like)
- TDRD3 (tudor domain containing 3)
- TEX29 (testis expressed 29)
- THSD4 (thrombospondin type 1 domain containing 4)
- TLE4 (TLE family member 4, transcriptional corepressor)
- TLK1 (tousled like kinase 1)
- TMEM150B (transmembrane protein 150B)
- TMEM178A (transmembrane protein 178A)
- TNFRSF17 (TNF receptor superfamily member 17)
- UBE2V1P9 (UBE2V1 pseudogene 9)
- UIMC1 (ubiquitin interaction motif containing 1)
- ZFYVE9P1 (zinc finger FYVE-type containing 9 pseudogene 1)
